Organism: Homo sapiens
Source: ChEA3 tissue library, cervix
Content: genes co-expressed with the factor in samples of this tissue

Co-expressed genes (300):
VCF1, RAB4A, CBX1, C4orf46, RFXAP, ZNF443, PEX7, ZFP69, TSLIG3A, LYPD6, RDH14, PRELID3B, MIS18A, LRRC42, SIX1, COQ2, DESI2, URI1, FECH, RRAS2, STARD7, AKIRIN1, BMI1, HMGN1, CPOX,
ZBED4, TMX2P1, NEFH, CDR2, KAT14, VN1R83P, NANP, LRRC1, MSRB3, SAE1, PPP1R3D, PRSS16, MTERF3, MTNAP1, PSMG1, HABP4, RBM17, SERTAD4, TOMM22, CMC4, SERBP1, EID2, RPIA, GNG12, SOCS6,
LTV1, CFAP298, UTP18, TMEM14A, SSX2IP, SH3BGR, WDCP, EPB41L4B, FAM199X, YES1, CDC123, C1orf216, NCAM2, GNPAT, PET117, HMGN4, PYURF, DSTNP1, PDCD2L, PABIR1, LGALSL, PGBD1, MTFR1, DNAL4, RP11-111H13.1,
SLC25A15, ZNF77, NARS1, POLR3G, USPL1, ENAH, PSIP1, SEPHS1, ALKBH8, NUCLEOLIN, TSPAN12, TLCD4-RWDD3, NXT1, CBFB, GNAS, MSANTD4, DCAF6, ZFP91, DLL3, TRAPPC1, CRK, UBE2G1, ATG16L1, C10orf88, RWDD4,
CIB2, CAAP1, REPS1, ZNF184, GNAI1, CALM3, SLC25A4, ZNF749, ZSCAN21, ZMYND11, TRMT61B, UBTD1, RABEP1, C9orf40, STRAP, IGLV5-52, ZNF134, CRYGS, ZNF112, AVEN, MARCHF5, RNF214, DUSP14, EFCAB7, ZNF146,
PACC1, SIRT4, ABITRAM, SRSF9, RP11-761N21.2, ERG, MRPL58, CRLS1, SUGCT, PPP1R8, DIMT1, ATP23, UHMK1, OTUD6B, SRSF1, BBS10, RAG1, PRIMPOL, ARL6, ATP6V1G2, ZBTB9, CTD-3199J23.6, ING2, AC004967.7, NCBP2,
HDLBP, RRAGA, CSDE1, ENOPH1, MAGEF1, TRUB1, MACIR, HES6, NUP50, SMIM13, BBS12, DDAH1, NUDT21, CARNMT1, PPAT, ZBTB33, KIF5B, FEM1B, CFAP97, CENPH, POLR2B, DAXX, PREP, XKR8, CTD-2623N2.3,
PPP1CC, SLC25A12, CUL1, REEP3, TBCE, IL17D, RP11-111K18.1, KLHL23, STOML2, HNRNPA3, IPPK, CDC7, ARL5A, LPGAT1, SH3RF1, ZNF625-ZNF20, RPL5, MGARP, FAM20B, DCUN1D5, SLBP, MAGOH2P, SMIM11, CDC20P1, ACOT7,
SPDL1, FAM168B, YWHAH, POLR3F, AP1S1, ANKIB1, WASF1, ZFP69B, ZNF232, TCEA1, MRGBP, HMCES, FAHD1, CMAS, RHEB, MAP7D1, DEK, TRAPPC3, ZBTB6, HNRNPDL, RHEBP2, COPRS, ZNF132, LSM12P1, C5orf24,
PAFAH1B3, HDAC1, SRI, PMS2P4, CAMSAP2, UBE2R2, RPRD1A, DEPDC1, CTAGE15, SNX24, HOXD11, SLC25A43, CAP2, SAMM50, PDZD8, PLAA, PDE6D, TUBB6, TEX15, CYTH3, TTLL11, RP11-641D5.1, ASAH2, RP11-140L24.4, KMT5A,
CMPK1, TCFL5, AGL, NIPA2, TFG, HMGB3, VN1R81P, DLX2, DYRK3, COPS8, RCBTB1, ATXN10, ZSCAN32, OTOGL, LSM2, DCAF12, SPRED2, SMAD4, VMA21, CSNK1G3, NUFIP1, IMPACT, RPS8, KASH5, DNAJC25,
HTATSF1, ABCB10, TUSC1, IWS1, C2orf69, GABPA, HIBADH, YWHAQ, METAP1, ZBTB22, WDR43, SOHLH2, OLA1, TMCC2, ARHGAP21, POC1B-GALNT4, ZNF823, LIN9, UBTD2, POPDC3, HNRNPF, MAP2K4, SLC25A46, MGME1, PRKD3

Transcription factor: HOXD8 (homeobox D8)
